# HLA-DPA1

Organism: Homo sapiens
Source: Enrichr library BioPlex 2017
Set type: proteins that physically interact with the named protein or belong to its complex
Resource: http://bioplex.hms.harvard.edu/

Genes (63):
- DSE (dermatan sulfate epimerase)
- GLT8D1 (glycosyltransferase 8 domain containing 1)
- VWCE (von Willebrand factor C and EGF domains)
- BTN2A1 (butyrophilin subfamily 2 member A1)
- POM121 (POM121 transmembrane nucleoporin)
- FUT4 (fucosyltransferase 4)
- CHST11 (carbohydrate sulfotransferase 11)
- NUCB1 (nucleobindin 1)
- B4GALT3 (beta-1,4-galactosyltransferase 3)
- NOB1 (NIN1 (RPN12) binding protein 1 homolog)
- DCBLD1 (discoidin, CUB and LCCL domain containing 1)
- SERPINB4 (serpin family B member 4)
- CHSY1 (chondroitin sulfate synthase 1)
- ERBB3 (erb-b2 receptor tyrosine kinase 3)
- ATP13A2 (ATPase cation transporting 13A2)
- EFNB3 (ephrin B3)
- POTEF (POTE ankyrin domain family member F)
- GALNT11 (polypeptide N-acetylgalactosaminyltransferase 11)
- MTNAP1 (mitochondrial nucleoid associated protein 1)
- TOR1B (torsin family 1 member B)
- LTBP1 (latent transforming growth factor beta binding protein 1)
- ITFG1 (integrin alpha FG-GAP repeat containing 1)
- KLRG2 (killer cell lectin like receptor G2)
- FKRP (fukutin related protein)
- HLA-A (major histocompatibility complex, class I, A)
- GAL (galanin and GMAP prepropeptide)
- TNFSF9 (TNF superfamily member 9)
- EGFL7 (EGF like domain multiple 7)
- SLC25A16 (solute carrier family 25 member 16)
- NUS1 (NUS1 dehydrodolichyl diphosphate synthase subunit)
- QSOX2 (quiescin sulfhydryl oxidase 2)
- FGFRL1 (fibroblast growth factor receptor like 1)
- FKTN (fukutin)
- PDK1 (pyruvate dehydrogenase kinase 1)
- NMU (neuromedin U)
- SLC25A15 (solute carrier family 25 member 15)
- ULBP3 (UL16 binding protein 3)
- SAMD1 (sterile alpha motif domain containing 1)
- INTS7 (integrator complex subunit 7)
- HLA-DPB1 (major histocompatibility complex, class II, DP beta 1)
- DAG1 (dystroglycan 1)
- SORL1 (sortilin related receptor 1)
- CLU (clusterin)
- PTPRS (protein tyrosine phosphatase receptor type S)
- GXYLT2 (glucoside xylosyltransferase 2)
- KIRREL1 (kirre like nephrin family adhesion molecule 1)
- SLC67A1 (solute carrier family 67 member 1)
- GOLIM4 (golgi integral membrane protein 4)
- B4GALT4 (beta-1,4-galactosyltransferase 4)
- QSOX1 (quiescin sulfhydryl oxidase 1)
- RPL23 (ribosomal protein L23)
- B4GALT5 (beta-1,4-galactosyltransferase 5)
- TMEM201 (transmembrane protein 201)
- HBA2 (hemoglobin subunit alpha 2)
- SREBF2 (sterol regulatory element binding transcription factor 2)
- RNF167 (ring finger protein 167)
- SLC38A10 (solute carrier family 38 member 10)
- NDUFA3 (NADH:ubiquinone oxidoreductase subunit A3)
- TYW5 (tRNA-yW synthesizing protein 5)
- LNPEP (leucyl and cystinyl aminopeptidase)
- APOE (apolipoprotein E)
- HS3ST3B1 (heparan sulfate-glucosamine 3-sulfotransferase 3B1)
- EFNB1 (ephrin B1)
